Organism: Homo sapiens
Source: Harmonizome dataset Sanger Dependency Map Cancer Cell Line Proteomics
Set type: cell line
Association: gene-cell line associations by differential expression of genes across cell lines
Measurement: protein expression by mass spectrometry

Higher abundance (98):
ABAT ACTL6A ACYP1 ADNP ALYREF ARHGAP30 ARMC1 ATP2A3 ATP2B4 ATRX BAZ1B BRD2 BUD31 C1orf50 CASC3 CBX1 CBX8 CD47 CDC73 CELF1 CHD4 CHLSN CNST CTBP1 CTSH
DCLK1 DDX41 DLG3 DLX6 DNMT3A ELAVL2 FAF1 GATAD2B GNG4 GPRIN1 GUK1 HNRNPA1 HNRNPA2B1 HNRNPR HNRNPU INPPL1 KHDRBS1 LSAMP MAD2L2 MAPRE3 MBD3 MBTD1 MTA1 MYEF2 MYO7A
NCBP2 NFIB NIPBL NONO PCNT PFN2 PGAM5 PHIP PMF1 PODXL2 POLR2H PRADC1 PSIP1 PTGR3 PTRHD1 RABIF RALGAPB RBM10 RBM14 RBM4 RFC1 RPRD1A SFPQ SH3GLB2 SMARCA5
SMARCC2 SMC1A SMC3 SPIN1 SRP14 SRSF3 SRSF7 SRSF9 STXBP1 SUPT3H SURF2 TARDBP TCEAL4 TRMT2B TTC22 TUBB2B UBTF UCP1 UPF3B USP13 YIPF1 ZFP91 ZNF428

Lower abundance (99):
ERO1B, PRPF18, VPS41, TPBG, ATAD5, GNPTAB, LTV1, SNTB2, TATDN1, RHOC, DUS2, DNAJC1, RPUSD3, ECHDC1, RAF1, CD44, SPTLC2, PSMB8, CLSTN1, HACL1, PLXNA1, S100A11, MOSPD2, PRKD2, CAPZA1,
OR7E7P, HERC1, PDCD6IP, SSR1, PDP1, TRNT1, LASP1, STX4, VPS26A, TAPBP, IL27RA, ARHGEF6, LRRFIP2, PPL, ETFB, NUDCD1, EMC3, DDAH2, PRCP, MORC3, ETFA, NDUFC2, MTERF4, FAM184B, LAMB1,
ZNF185, LARS2, ATP5IF1, PDPR, GPR35, NES, ANXA1, PCBD2, CCNA2, CD81, TRO, RXRA, PLEC, AP1AR, CHTF18, LRCH4, PLIN3, SLC19A1, DDB2, HOOK3, DECR1, PPP6R2, IMP4, TDRD7, MTMR1,
CD99, FGFRL1, MAN2B1, COX19, MAP3K7, CPT1A, LAMP1, SEC24B, SCAMP2, BCAP31, ANKS1B, TEX2, LOC100128898, SLC1A5, ERI1, ATP2B3, HSCB, RASAL1, KRT85, AASS, DPH5, TTK, PTPN7, NCKAP1L

Gene set: NCI-H2081
cell line derived from Small Cell Lung Carcinoma Metastasis (Cell Model Passports, SIDM00710)
Link: https://cellmodelpassports.sanger.ac.uk/passports/SIDM00710
